Organism: Homo sapiens
Source: miEAA, NPInter precursor

microRNAs (1):
- hsa-mir-194-2

microRNA set: NONHSAG051481
